Transcription factor: Cap-H2 (Chromosome associated protein H2)
Species: Drosophila melanogaster
Database: TransmiR v3, ChIP-seq

Level 1: binding at a predicted promoter (124):
dme-let-7, dme-mir-10, dme-mir-100, dme-mir-1003, dme-mir-1006, dme-mir-1007, dme-mir-1012, dme-mir-1013, dme-mir-1015, dme-mir-1016, dme-mir-10404, dme-mir-11, dme-mir-11182, dme-mir-12, dme-mir-125, dme-mir-13b-2, dme-mir-190, dme-mir-193, dme-mir-2279, dme-mir-2283, dme-mir-2489, dme-mir-2490, dme-mir-2492, dme-mir-2493, dme-mir-2494,
dme-mir-2495, dme-mir-2496, dme-mir-2497, dme-mir-2498, dme-mir-2500, dme-mir-2501, dme-mir-2535b, dme-mir-275, dme-mir-281-1, dme-mir-281-2, dme-mir-283, dme-mir-2a-1, dme-mir-2a-2, dme-mir-2b-1, dme-mir-2b-2, dme-mir-303, dme-mir-304, dme-mir-305, dme-mir-306, dme-mir-308, dme-mir-310, dme-mir-311, dme-mir-312, dme-mir-313, dme-mir-315,
dme-mir-318, dme-mir-31a, dme-mir-33, dme-mir-3641, dme-mir-3642, dme-mir-3643, dme-mir-3644, dme-mir-3645, dme-mir-375, dme-mir-4909, dme-mir-4910, dme-mir-4911, dme-mir-4918, dme-mir-4919, dme-mir-4940, dme-mir-4942, dme-mir-4944, dme-mir-4948, dme-mir-4949, dme-mir-4951, dme-mir-4952, dme-mir-4953, dme-mir-4956, dme-mir-4957, dme-mir-4958,
dme-mir-4960, dme-mir-4961, dme-mir-4962, dme-mir-4964, dme-mir-4965, dme-mir-4967, dme-mir-4968, dme-mir-4969, dme-mir-4971, dme-mir-4972, dme-mir-4974, dme-mir-4975, dme-mir-4977, dme-mir-4980, dme-mir-4981, dme-mir-4983, dme-mir-4984, dme-mir-4987, dme-mir-7, dme-mir-79, dme-mir-8, dme-mir-92a, dme-mir-92b, dme-mir-9370, dme-mir-9372,
dme-mir-9374, dme-mir-9375, dme-mir-9377, dme-mir-9379, dme-mir-9380, dme-mir-9381, dme-mir-9382, dme-mir-9384, dme-mir-9388, dme-mir-965, dme-mir-966, dme-mir-967, dme-mir-970, dme-mir-980, dme-mir-982, dme-mir-988, dme-mir-991, dme-mir-992, dme-mir-994, dme-mir-995, dme-mir-998, dme-mir-999, dme-mir-9b, dme-mir-9c
